transmedullary Y neuron TmY4
Drosophila melanogaster, Alliance of Genome Resources curated wild-type expression

Transmedullary Y wide-field neuron that terminates with both fine and bleb-type arborizations in lobula layer 4 and in lobula plate layers 2, 3 and 4, but shows only fine arborizations in lobula plate layer 1. It displays both fine and bleb-type arborizations in medulla layer M8, but has only fine arborizations in medulla layer M3 and M4 (Morante and Desplan, 2008; Fischbach and Dittrich, 1989). It is cholinergic (Konstantinides et al., 2022).

Identifier: FBbt:00003821
Synonyms: TmY4
Parent terms: is a transmedullary Y neuron; is a Notch ON hemilineage secondary neuron; is a adult cholinergic neuron; is a optic lobe wide-field columnar neuron

Genes expressed here (1):
- ap (apterous): (adult stage, in situ reporter) PMID:18403201
